Factor: FUS (FUS DNA/RNA binding protein) (part 3 of 4)
Species: Homo sapiens
Database: GTRD 20.06
Method: at least one ChIP-seq meta-cluster of the factor in the promoter, -1000 to +100 bp from the transcription start site

Bound genes, continued:
ITGB4, ITGB5, ITGB7, ITM2C, ITPA, ITPK1, ITPKC, ITPR3, ITPRID2, ITPRIPL1, ITPRIPL2, ITSN1, ITSN2, IVD, IVNS1ABP, IZUMO4, JADE1, JADE2, JAG1, JAGN1, JAKMIP1, JAKMIP1-DT, JARID2, JDP2, JKAMP,
JMJD1C, JMJD4, JMJD6, JMJD7, JMJD7-PLA2G4B, JMJD8, JMY, JOSD1, JOSD2, JPT1, JPX, JRK, JRKL, JSRP1, JUN, JUNB, JUND, JUP, KALRN, KANK1, KANK2, KANK3, KANK4, KANSL1, KANSL1-AS1,
KANSL1L, KANSL3, KARS1, KAT14, KAT2A, KAT2B, KAT6A, KAT6B, KAT8, KATNA1, KATNAL1, KATNAL2, KATNB1, KATNBL1, KAZALD1, KAZALD1-DT, KBTBD11-OT1, KBTBD2, KBTBD7, KBTBD8, KCMF1, KCNAB2, KCNB1, KCNC1, KCNG1,
KCNH1, KCNH2, KCNH5, KCNH6, KCNIP2, KCNIP3, KCNJ11, KCNJ2, KCNJ2-AS1, KCNK12, KCNK13, KCNK15, KCNK4-CATSPERZ, KCNK5, KCNMB4, KCNQ1OT1, KCNQ2, KCTD11, KCTD12, KCTD13, KCTD15, KCTD17, KCTD18, KCTD2, KCTD20,
KCTD21, KCTD3, KCTD5, KCTD6, KCTD7, KCTD9, KDELR2, KDELR3, KDF1, KDM1A, KDM1B, KDM2A, KDM2B, KDM3A, KDM3B, KDM4B, KDM4C, KDM5B, KDM6B, KDM7A, KDM7A-DT, KDSR, KEAP1, KGD4, KHDRBS1,
KHDRBS3, KHK, KHNYN, KHSRP, KIAA0232, KIAA0319, KIAA0319L, KIAA0513, KIAA0753, KIAA1143, KIAA1328, KIAA1549, KIAA1671, KIAA1958, KICS2, KIDINS220, KIF13A, KIF14, KIF15, KIF16B, KIF17, KIF18A, KIF18B, KIF1B, KIF1C,
KIF21A, KIF21B, KIF22, KIF23, KIF23-AS1, KIF27, KIF2A, KIF3A, KIF3B, KIF3C, KIF4A, KIF5B, KIF7, KIF9, KIFC2, KIFC3, KISS1R, KIT, KIZ, KLC1, KLC2, KLC3, KLF10, KLF11, KLF13,
KLF16, KLF3, KLF6, KLF7, KLHDC1, KLHDC2, KLHDC3, KLHDC4, KLHDC8B, KLHL11, KLHL12, KLHL17, KLHL18, KLHL2, KLHL21, KLHL22, KLHL24, KLHL26, KLHL27, KLHL36, KLHL42, KLHL5, KLHL7, KLHL8, KLLN,
KMT2A, KMT2B, KMT2C, KMT2D, KMT2E, KMT5A, KMT5B, KMT5C, KNOP1, KPNA1, KPNA2, KPNA4, KPNA5, KPNB1, KPNB1-DT, KPTN, KRABD2, KRABD3, KRAS, KRCC1, KREMEN1, KRI1, KRIT1, KRT10, KRT10-AS1,
KRT18, KRT8, KRT8P12, KRTAP5-AS1, KRTCAP3, KSR1, KTI12, KTN1, KTN1-AS1, KXD1, KYAT1, L2HGDH, L3HYPDH, L3MBTL1, L3MBTL3, LACC1, LACTB, LACTB2-AS1, LAD1, LAMA5, LAMC1, LAMP1, LAMTOR1, LAMTOR2, LANCL2,
LAP3, LAPTM4B, LARGE1, LARGE2, LARP1, LARP1B, LARP4B, LARP4B-DT, LARS2, LASP1, LATS1, LATS2, LAYN, LBHD2, LBR, LBX2, LCA5L, LCOR, LCORL, LDAF1, LDB1, LDHA, LDLRAD4, LEFTY1, LEMD2,
LENG8, LENG8-AS1, LEPROTL1, LETM1, LFNG, LGALS1, LGALSL, LGMN, LGR4, LGR5, LHB, LHFPL2, LHFPL5, LHFPL6, LHPP, LHX1, LHX1-DT, LHX3, LHX6, LIAT1, LIFR-AS1, LIG1, LIG3, LIG4, LIMA1,
LIMD1, LIMD2, LIME1, LIMK2, LIMS1, LIMS2, LIN28B, LIN28B-AS1, LIN54, LIN7B, LIN9, LINC-PINT, LINC00240, LINC00261, LINC00327, LINC00466, LINC00620, LINC00629, LINC00667, LINC00863, LINC00881, LINC00886, LINC00933, LINC01089, LINC01116,
LINC01124, LINC01126, LINC01134, LINC01260, LINC01270, LINC01336, LINC01359, LINC01431, LINC01465, LINC01511, LINC01547, LINC01551, LINC01558, LINC01569, LINC01607, LINC01703, LINC01770, LINC01820, LINC01833, LINC01844, LINC01852, LINC01962, LINC01970, LINC02028, LINC02166,
LINC02175, LINC02321, LINC02323, LINC02352, LINC02356, LINC02361, LINC02418, LINC02476, LINC02482, LINC02593, LINC02609, LINC02614, LINC02709, LINC02762, LINC02777, LINC02798, LINC02846, LINC02980, LINC03011, LINC03100, LINC03143, LINC03146, LINC03235, LIPA, LIPT1,
LIPT2, LIPT2-AS1, LITAF, LITATS1, LIX1L, LLGL1, LMAN1, LMBR1, LMCD1, LMF1, LMF2, LMLN, LMNA, LMNB1, LMNB1-DT, LMNTD2, LMO4, LMO7, LMTK2, LNC-LBCS, LNCOC1, LNPEP, LNPK, LOC100287808, LOC100289230,
LOC100419928, LOC100505942, LOC100506235, LOC100652758, LOC100996437, LOC100996660, LOC101926907, LOC101927609, LOC101927687, LOC101927702, LOC101927993, LOC101928053, LOC101928565, LOC101929270, LOC101929536, LOC101929566, LOC101929609, LOC102724159, LOC105369147, LOC105369167, LOC105369728, LOC105370103, LOC105370921, LOC105370941, LOC105370947,
LOC105371062, LOC105371083, LOC105371240, LOC105371430, LOC105372295, LOC105372430, LOC105372480, LOC105372705, LOC105373974, LOC105374796, LOC105376060, LOC107984948, LOC107985532, LOC115308161, LOC122526780, LOC124900193, LOC124900217, LOC124900275, LOC124900306, LOC124900372, LOC124901355, LOC124901405, LOC124902280, LOC124903031, LOC124903629,
LOC124903852, LOC124903931, LOC124904048, LOC124904154, LOC124904522, LOC124904535, LOC124904631, LOC124904642, LOC124904695, LOC124904890, LOC124904917, LOC124905134, LOC124906712, LOC124907725, LOC400622, LOC729732, LOC780529, LOH12CR2, LONP1, LONRF1, LONRF3, LOXL3, LPAR1, LPCAT1, LPCAT3,
LPCAT4, LPIN1, LPIN2, LRAT, LRATD2, LRBA, LRCH3, LRCH4, LRFN2, LRFN4, LRFN5, LRIG3, LRIG3-DT, LRP10, LRP11, LRP12, LRP2BP, LRP3, LRP4-AS1, LRP5L, LRP6, LRP8, LRPPRC, LRR1, LRRC1,
LRRC14, LRRC23, LRRC24, LRRC27, LRRC3-DT, LRRC37A3, LRRC37A5P, LRRC37A6P, LRRC37B, LRRC41, LRRC42, LRRC45, LRRC46, LRRC47, LRRC56, LRRC57, LRRC58, LRRC59, LRRC61, LRRC71, LRRC74B, LRRC75A, LRRC75B, LRRC8A, LRRC8B,
LRRC8D, LRRD1, LRRFIP1, LRRFIP2, LRWD1, LSM1, LSM11, LSM12, LSM14A, LSM14B, LSM2, LSM4, LSM5, LSM6, LSM7, LSM8, LSR, LSS, LTAP1, LTBP2, LTBP3, LTBP4, LTBR, LTO1, LTV1,
LUC7L, LUC7L2, LUC7L3, LURAP1, LUZP1, LY6E, LYAR, LYL1, LYNX1, LYPD6, LYPLA1, LYRM1, LYRM4, LYSET, LYSMD2, LYSMD3, LYST, LZIC, LZTR1, LZTS2, LZTS3, MACF1, MACIR, MACO1, MACROD1,
MACROH2A1, MACROH2A2, MAD1L1, MAD2L1BP, MAD2L2, MADCAM1, MADD, MAEA, MAF, MAF1, MAFA, MAFB, MAFF, MAFG, MAFK, MAGEF1, MAGI1, MAGI2, MAGI2-AS3, MAGI3, MAHAC, MAK, MAK16, MALAT1, MALSU1,
MALT1, MAML3, MAMSTR, MAN1A1, MAN1A2, MAN1B1, MAN1B1-DT, MAN1C1, MAN2A1, MAN2A2, MAN2B1, MAN2B2, MAN2C1, MANBA, MANBAL, MANEA-DT, MANEAL, MANF, MANSC1, MAOB, MAP1A, MAP1LC3A, MAP1LC3B, MAP1S, MAP2,
MAP2K1, MAP2K2, MAP2K3, MAP2K4, MAP2K5, MAP2K5-DT, MAP2K7, MAP3K10, MAP3K12, MAP3K14, MAP3K20, MAP3K3, MAP3K4, MAP3K5, MAP3K8, MAP3K9, MAP3K9-DT, MAP4, MAP4K1, MAP4K1-AS1, MAP4K3, MAP4K3-DT, MAP4K4, MAP4K5, MAP7-AS1,
MAP7D1, MAP7D2, MAPDA, MAPK1, MAPK14, MAPK1IP1L, MAPK3, MAPK6, MAPK6-DT, MAPK8, MAPK8IP2, MAPK8IP3, MAPK9, MAPK9-DT, MAPKAP1, MAPKAPK3, MAPKAPK5, MAPKAPK5-AS1, MAPKBP1, MAPRE2, MAPRE3, MAPT, MAPT-IT1, MARCHF10, MARCHF2,
MARCHF3, MARCHF4, MARCHF6, MARCHF6-DT, MARCHF7, MARCHF8, MARF1, MARK2, MARK4, MARVELD2, MARVELD3, MASCRNA, MAST1, MAST2, MAST3, MAST4, MASTL, MAT2A, MAT2B, MATCAP1, MATCAP2, MATK, MATN1-AS1, MATN3, MATR3,
MAU2, MAVS, MAX, MAZ, MBD1, MBD2, MBD3, MBD3L1, MBD4, MBD6, MBIP, MBLAC2, MBNL1, MBNL3, MBOAT1, MBOAT7, MBTD1, MBTPS1, MC5R, MCAM, MCAT, MCCC1, MCCC2, MCEE, MCF2L,
MCF2L2, MCFD2, MCIDAS, MCL1, MCM10, MCM2, MCM3AP, MCM3AP-AS1, MCM4, MCM5, MCM7, MCM8, MCM8-AS1, MCM9, MCMBP, MCOLN1, MCPH1, MCPH1-DT, MCRIP1, MCRIP2, MCU, MCUB, MDGA1, MDH2, MDK,
MDM2, MDM4, ME2, MEA1, MEAF6, MEAK7, MECP2, MECR, MED12L, MED14, MED15, MED16, MED17, MED22, MED23, MED25, MED29, MED8, MED9, MEF2A, MEF2D, MEGF11, MEGF6, MEGF8, MEIG1,
MEIOB, MEIS2, MELK, MELTF, MELTF-AS1, MEMO1, MEN1, MEPCE, MERTK, MESD, MEST, METAP1D, Metazoa_SRP, METRN, METTL15, METTL21A, METTL22, METTL23, METTL25, METTL26, METTL5, METTL8, METTL9, MEX3C, MEX3D,
MFF, MFF-DT, MFGE8, MFN2, MFNG, MFSD11, MFSD12, MFSD6, MGA, MGAT1, MGAT2, MGAT4A, MGAT4B, MGAT5B, MGME1, MGRN1, MGST3, MHENCR, MIA2, MIA3, MIB1, MIB2, MICA, MICAL1, MICAL2,
MICAL3, MICALL2, MICOS13, MICU2, MICU3, MIDEAS, MIDEAS-AS1, MIDN, MIEF1, MIEF2, MIEN1, MIER1, MIER3, MIF, MIF4GD, MIF4GD-DT, MIGA2, MIIP, MILIP, MIMS1, MIMS2, MIMT1, MINDY1, MINK1, MINPP1,
MIOS, MIPEP, MIPEPP3, MIPOL1, MIR100HG, MIR1258, MIR126, MIR1302-3, MIR149, MIR153-1, MIR1538, MIR17HG, MIR191, MIR1915, MIR1915HG, MIR193BHG, MIR210, MIR210HG, MIR22HG, MIR301B, MIR3131, MIR3143, MIR3178, MIR3180-4, MIR3187,
MIR3188, MIR3190, MIR3193, MIR3195, MIR3613, MIR3621, MIR3659HG, MIR3661, MIR3663, MIR375, MIR378A, MIR378D2HG, MIR3912, MIR3936HG, MIR3939, MIR425, MIR4434, MIR4449, MIR4453HG, MIR4470, MIR4479, MIR4492, MIR4512, MIR4515, MIR4519,
MIR4522, MIR4525, MIR4664, MIR4665, MIR4674, MIR4733, MIR4734, MIR4757, MIR5087, MIR5091, MIR5188, MIR549A, MIR5588, MIR5695, MIR5696, MIR574, MIR5787, MIR6077, MIR638, MIR6777, MIR6781, MIR6821, MIR6853, MIR6893, MIR7155,
MIR760, MIR762, MIR762HG, MIRLET7I, MIS12, MIS18BP1, MISO1, MISP3, MIX23, MIXL1, MKI67, MKKS, MKLN1, MKLN1-AS, MKNK1, MKNK2, MKRN1, MKRN2, MKS1, MLEC, MLF2, MLLT1, MLLT10, MLLT3, MLNR,
MLST8, MLX, MLXIP, MLXIPL, MMAB, MMD, MMP11, MMP14, MMP15, MMP23B, MMP24OS, MMP25, MMS19, MND1, MNMIP1, MNT, MOAP1, MOB1A, MOB3A, MOB3B, MOB4, MOCOS, MOCS1, MOCS2, MOCS2-DT,
MOGAT1, MOGAT3, MON1A, MON2, MORC3, MORC4, MORF4L2, MORN1, MOSMO, MOSPD3, MPC1, MPC2, MPHOSPH10, MPHOSPH6, MPHOSPH9, MPI, MPLKIP, MPP1, MPP3, MPPE1, MPRIP, MPST, MPV17L, MPV17L2, MPZL1,
MRAP2, MRAS, MRFAP1, MRFAP1L2, MRGBP, MRM1, MRM2, MRM3, MRNIP, MRNIP-DT, MROH1, MROH5, MROH6, MROH8, MRPL10, MRPL11, MRPL12, MRPL14, MRPL15, MRPL20, MRPL20-AS1, MRPL21, MRPL34, MRPL36, MRPL38,
MRPL39, MRPL4, MRPL40, MRPL54, MRPL55, MRPL57, MRPL58, MRPL9, MRPS15, MRPS18B, MRPS2, MRPS25, MRPS27, MRPS34, MRPS35, MRPS5, MRPS6, MRPS7, MRPS9, MRRF, MRS2, MRTFB, MRTO4, MSANTD2, MSANTD2-AS1,
MSH3, MSH4, MSH5, MSH5-SAPCD1, MSH6, MSI2, MSL1, MSL2, MSL3, MSL3P1, MSMO1, MSMP, MSRB2, MST1, MST1R, MSTO1, MSX1, MT-CO2, MT-ND2, MT-RNR1, MT-RNR2, MT-TA, MT-TC, MT-TD, MT-TI,
MT-TM, MT-TN, MT-TP, MT-TQ, MT-TV, MT-TY, MT1E, MT1G, MT1X, MT2A, MTA2, MTA3, MTAP, MTCH1, MTCH2, MTCL1, MTCL2, MTCO3P12, MTCP1, MTCYBP18, MTDH, MTERF3, MTERF4, MTF1, MTF2,
MTFMT, MTFP1, MTFR1L, MTFR2, MTG1, MTG2, MTHFD1L, MTHFD2, MTHFD2L, MTHFR, MTHFS, MTHFSD, MTMR1, MTMR10, MTMR2, MTMR3, MTMR4, MTMR9, MTNAP1, MTND5P11, MTND6P4, MTOR, MTR, MTRES1, MTREX,
MTRFR, MTRR, MTSS1, MTSS2, MTURN, MTUS1, MTUS1-DT, MTX1, MTX2, MUS81, MUTYH, MVB12A, MVK, MXD1, MXD3, MXD4, MXI1, MXRA7, MYADM, MYB, MYBL1, MYBL2, MYCBP2, MYCBP2-AS1, MYCL,
MYD88, MYDGF, MYG1, MYH10, MYH14, MYH9, MYH9-DT, MYL12-AS1, MYL12A, MYL12B, MYL5, MYLIP, MYO15B, MYO18A, MYO19, MYO1B, MYO1C, MYO1D, MYO5B, MYO5C, MYO6, MYO9A, MYO9B, MYPOP, MYRF,
MYRIP, MZT1, MZT2A, MZT2B, N4BP1, N4BP2, NAA10, NAA16, NAA20, NAA30, NAA35, NAA40, NAA50, NAA50P2, NAA60, NAA80, NAAA, NAB1, NAB2, NABP1, NABP2, NACC2, NADK, NADK2, NADSYN1,
NAE1, NAGK, NAGLU, NAIF1, NALF2, NAMPT, NAMPT-AS1, NANOS1, NANP, NANS, NAP1L1, NAP1L4, NAPA, NAPB, NAPEPLD, NARF, NARF-AS2, NARS1, NAT14, NAT9, NAV2, NAXD, NAXE, NBEA, NBEAL1,
NBEAL2, NBN, NBPF1, NBPF3, NCAPD3, NCAPG2, NCAPH, NCAPH2, NCBP1, NCBP2, NCBP2AS2, NCBP3, NCDN, NCK1, NCK1-DT, NCK2, NCKAP1, NCKIPSD, NCLN, NCOA3, NCOA4, NCOA5, NCOR2, NCR3LG1, NDE1,
NDEL1, NDFIP1, NDFIP2, NDFIP2-AS1, NDOR1, NDRG1, NDRG2, NDST1, NDST2, NDUFA10, NDUFA11, NDUFA3, NDUFA6, NDUFA6-DT, NDUFA7, NDUFAB1, NDUFAF3, NDUFAF4, NDUFAF6, NDUFAF8, NDUFB1, NDUFB10, NDUFB2, NDUFB2-AS1, NDUFB9,
NDUFS6, NDUFS7, NDUFS8, NDUFV1, NDUFV1-DT, NDUFV2, NDUFV2-AS1, NDUFV3, NEAT1, NECAB3, NECAP2, NECTIN1, NECTIN2, NECTIN3, NEDD1, NEDD4L, NEFH, NEGR1, NEIL1, NEIL2, NEK3, NEK4, NEK5, NEK7, NEK8,
NEK9, NELFA, NELFB, NELFE, NEMP1, NEMP2, NEMP2-DT, NEO1, NEPRO-AS1, NET1, NEU4, NEURL2, NEURL3, NEURL4, NF1, NF2, NFAT5, NFATC3, NFATC4, NFE2L1, NFE2L1-DT, NFE2L2, NFE2L3, NFIB, NFIC,
NFIL3, NFKB1, NFKB2, NFKBIA, NFKBIB, NFKBID, NFKBIE, NFKBIZ, NFRKB, NFS1, NFU1, NFX1, NFYC, NGFR, NGLY1, NGRN, NHEJ1, NHERF1, NHERF2, NHLRC2, NHLRC3, NHSL1, NHSL3, NIBAN2, NIBAN3,
NICOL1, NID1, NIFK, NIM1K, NINJ1, NIP7, NIPA1, NIPA2, NIPAL1, NIPAL2, NIPBL, NIPSNAP1, NIPSNAP2, NISCH, NIT1, NIT2, NKAIN1, NKAIN2, NKAIN4, NKD2, NKILA, NKIRAS1, NKIRAS2, NKPD1, NKTR,
NKX2-1, NLE1, NLK, NLN, NLRC5, NLRP1, NLRX1, NMB, NMD3, NME2, NME4, NME6, NMNAT1, NMRAL1, NMT1, NMT2, NMU, NMUR1, NNT, NOB1, NOC2L, NOC2LP1, NOC3L, NOC4L, NOCT,
NOD1, NOL10, NOL11, NOL3, NOL4L, NOL7, NOL8, NOL9, NOLC1, NOM1, NOP14, NOP2, NOP53, NOP56, NOP9, NORAD, NOS1AP, NOS3, NOTCH1, NOTUM, NOVA1, NOVA1-DT, NOXA1, NOXO1, NPAS2,
NPB, NPC1, NPDC1, NPEPPS, NPFFR1, NPHP3, NPHP3-ACAD11, NPHP3-AS1, NPHP4, NPHS1, NPIPB2, NPL, NPLOC4, NPM1, NPPB, NPPC, NPRL2, NPRL3, NPTN, NPTX1, NPTXR, NPW, NR1D1, NR1D2, NR1H2,
NR1H3, NR2C1, NR2C2, NR2F1, NR2F2, NR2F6, NR3C1, NR4A1, NR4A2, NR4A3, NR6A1, NRARP, NRAV, NRBF2, NRBP1, NRBP2, NREP, NRF1, NRG2, NRGN, NRIP3, NRIP3-DT, NRL, NRN1, NRP1,
NRSN2, NRSN2-AS1, NRXN2, NSD1, NSD2, NSD3, NSFL1C, NSMAF, NSMCE1, NSMCE1-DT, NSMCE3, NSMCE4A, NSMF, NSUN2, NSUN5, NSUN6, NT5C, NT5C3B, NT5DC1, NT5DC2, NT5DC3, NT5E, NT5M, NTAN1, NTAQ1,
NTHL1, NTMT1, NTN4, NTNG2, NTRK1, NUB1, NUBP1, NUBP2, NUBPL, NUCB2, NUCLEOLIN, NUDC, NUDCD2, NUDCD3, NUDT1, NUDT16, NUDT16-DT, NUDT16L1, NUDT18, NUDT19, NUDT22, NUDT3, NUDT4, NUDT6, NUDT8,
NUP153, NUP160, NUP188, NUP210, NUP214, NUP37, NUP50, NUP50-DT, NUP58, NUP62, NUP85, NUP93, NUP93-DT, NUP98, NUS1, NUTF2, NUTM2A-AS1, NXF1, NXN, NXPE3, NXPH1, NXPH3, NXT1, NYAP1, OAF,
OAT, OAZ1, OAZ2, OAZ3, OBSCN, OBSL1, OCEL1, OCRL, ODAD1, ODC1, ODF2, OGDH, OGDHL, OGFOD3, OGFR, OIP5-AS1, OLA1, OLFM2, OLFML2A, OMA1, ONECUT2, OPA1, OPLAH, OPN3, OPRL1,
OPTN, OR4E1, OR7E14P, ORAI1, ORC2, ORC5, ORC6, ORMDL1, ORMDL3, OSBP2, OSBPL10, OSBPL11, OSBPL5, OSBPL6, OSBPL8, OSBPL9, OSCAR, OSER1, OSER1-DT, OSGIN2, OSMR, OSR2, OST4, OSTM1, OTOP2,
OTUB1, OTUB2, OTUD1, OTUD3, OTUD4, OTUD5, OTUD7B, OTULIN, OTULIN-DT, OTX1, OVCA2, OXLD1, OXSR1, OXTR, P2RX4, P2RY2, P3H1, P3H2, P3H2-AS1, P3H3, P3H4, P4HA1, P4HA2, P4HA3, P4HB,
PABPC1, PABPC1L, PABPC4, PABPN1, PACC1, PACRG, PACRGL, PACS1, PACS2, PACSIN2, PACSIN3, PADI2, PAF1, PAFAH1B1, PAFAH1B3, PAICS, PAIP1, PAIP2, PAK1, PAK4, PALB2, PALLD, PALS1, PALS2, PAM,
PAM16, PAN3, PANK1, PANK1-AS1, PANK2, PANK3, PANK4, PANX1, PANX2, PAOX, PAPOLA, PAPPA, PAPSS1, PAPSS2, PAQR3, PAQR4, PAQR8, PARAIL, PARD6A, PARD6B, PARK7, PARL, PARM1, PARN, PARP1,
PARP10, PARP12, PARP16, PARP3, PARP4, PARP8, PARP9, PARPBP, PARS2, PARVA, PATJ, PATL1, PATL1-DT, PATZ1, PAX6, PAXBP1, PAXBP1-AS1, PAXIP1, PAXIP1-DT, PBRM1, PBX3, PC, PCBD2, PCBP1, PCBP1-AS1,
PCBP2, PCBP4, PCCA, PCCB, PCDH9, PCED1A, PCGF1, PCGF2, PCGF3, PCGF5, PCGF6, PCID2, PCK2, PCM1, PCMT1, PCMTD1, PCMTD2, PCNA, PCNP, PCNT, PCNX1, PCNX4, PCNX4-DT, PCSK4, PCSK6,
PCSK7, PCTP, PCYOX1, PCYT1A, PCYT2, PDAP1, PDCD2, PDCD2L, PDCD5, PDCD6, PDCD6IP, PDCL3, PDE2A, PDE2A-AS1, PDE3B, PDE4A, PDE4D, PDE4D-AS1, PDE5A, PDE6D, PDE7A, PDE8A, PDF, PDGFA, PDGFA-DT,
PDGFC, PDHX, PDIA3, PDIA4, PDIA5, PDIA6, PDIK1L, PDK1, PDK2, PDK3, PDLIM1, PDLIM2, PDLIM5, PDLIM7, PDP1, PDP2, PDPK1, PDPR, PDPR2P, PDS5A, PDS5B, PDSS1, PDXDC1, PDXDC2P, PDXDC2P-NPIPB14P,
PDXK, PDXP, PDXP-DT, PDZD11, PDZD2, PDZD7, PDZD8, PDZD9, PEAK1, PEBP4, PECR, PEDS1, PEDS1-UBE2V1, PELI2, PELI3, PELO-AS1, PELP1, PELP1-DT, PEMT, PEPD, PER2, PER3, PERP, PET117, PEX1,
PEX10, PEX2, PEX26, PEX3, PEX5, PFDN2, PFDN4, PFKFB2, PFKFB3, PFKFB3-AS1, PFKL, PFKM, PFN1, PFN2, PFN4, PGAM1, PGAM5, PGAP1, PGAP2, PGAP6, PGBD1, PGBD2, PGBD5, PGD, PGF,
PGK1, PGLS, PGLS-DT, PGM1, PGM2, PGM3, PGP, PGPEP1, PGRMC2, PGS1, PHACTR2, PHAF1, PHAX, PHC2, PHETA1, PHF1, PHF10, PHF11, PHF12, PHF13, PHF19, PHF20, PHF20L1, PHF21A, PHF23,
PHF3, PHF7, PHF8, PHIP, PHKB, PHKG2, PHLDA1, PHLDA2, PHLDA3, PHLDB1, PHLDB2, PHLPP2, PHOSPHO1, PHOSPHO2, PHPT1, PHRF1, PHTF1, PHTF2, PHYH, PHYHIPL, PHYKPL, PI4K2A, PI4KA, PI4KB, PIAS2,
PIAS3, PIAS4, PICALM, PICART1, PIDD1, PIERCE1, PIERCE2, PIEZO1, PIEZO2, PIGA, PIGG, PIGH, PIGO, PIGO-AS1, PIGP, PIGS, PIGT, PIGU, PIGV, PIGW, PIGX, PIGZ, PIK3AP1, PIK3C2A, PIK3C2B,
PIK3CA, PIK3CA-DT, PIK3CB, PIK3IP1, PIK3R1, PIK3R2, PIM2, PIM3, PIMREG, PIN1, PIN1-DT, PINK1, PINX1, PIP4K2A, PIP4K2B, PIP4K2C, PIP4P1, PIP5K1B, PIP5KL1, PIPOX, PISD, PITHD1, PITPNA, PITPNA-AS1, PITPNB,
PITPNC1, PITPNM2, PITX1, PITX1-AS1, PITX3, PJA2, PJVK, PKD1P6, PKD2, PKDCC, PKIG, PKM, PKMYT1, PKN2, PKN3, PKNOX1, PKNOX2, PKNOX2-DT, PKP2, PKP3, PKP4, PLA2G12A, PLA2G15, PLA2G4E-AS1, PLAA,
PLAGL1, PLAGL2, PLBD2, PLCB2, PLCB3, PLCB4, PLCD1, PLCD3, PLCG1, PLCH2, PLCXD2, PLD1, PLD2, PLD3, PLD6, PLEC, PLEKHA1, PLEKHA3, PLEKHA6, PLEKHA7, PLEKHA8, PLEKHA8P1, PLEKHB2, PLEKHF1, PLEKHF2,
PLEKHG2, PLEKHG3, PLEKHG4, PLEKHG5, PLEKHH3, PLEKHJ1, PLEKHM1, PLEKHM1P1, PLEKHM3, PLEKHO1, PLEKHO2, PLGRKT, PLIN2, PLIN3, PLIN5, PLK1, PLK2, PLK3, PLK5, PLLP, PLOD1, PLOD2, PLOD3, PLPBP, PLPP1,
PLPP3, PLPP5, PLPPR2, PLS1, PLSCR3, PLXNA2, PLXNB1, PLXNB2, PM20D2, PMEPA1, PMP22, PMPCA, PMS1, PMS2, PMS2CL, PMS2P3, PMS2P4, PNKD, PNKP, PNMA8A, PNMT, PNP, PNPLA3, PNPLA6, PNPLA7,
PNPLA8, PNPO, PNRC1, PNRC1-DT, PNRC2, POC1A, POFUT1, POFUT2, POFUT3, POFUT4, POGK, POGLUT1, POGLUT3, POLA1, POLA2, POLD1, POLD2, POLD3, POLDIP2, POLE, POLE2, POLE3, POLE4, POLG, POLG-DT,
POLG2, POLH, POLI, POLM, POLN, POLQ, POLR1C, POLR1E, POLR2B, POLR2C, POLR2D, POLR2E, POLR2H, POLR2I, POLR2J3-UPK3BL2, POLR2L, POLR3B, POLR3C, POLR3D, POLR3E, POLR3G, POLR3H, POLR3K, POM121, POM121C,
POMGNT1, POMGNT2, POMK, POMP, POMT1, POMT2, PON2, PON3, POP7, POR, POU2AF1, POU2AF3, POU2F1, POU2F2, POU3F1, POU4F1, PPA1, PPA2, PPAN, PPAN-P2RY11, PPARA, PPARD, PPARG, PPARGC1B, PPAT,
PPCDC, PPCS, PPDPF, PPEF1, PPFIA1, PPFIA3, PPFIBP2, PPHLN1, PPIA, PPIB, PPIC, PPIF, PPIL4, PPIL6, PPL, PPM1A, PPM1D, PPM1E, PPM1F, PPM1G, PPM1H, PPM1J, PPM1K, PPM1K-DT, PPM1L,
PPM1M, PPM1N, PPP1CA, PPP1CB, PPP1CC, PPP1R12A, PPP1R13B, PPP1R13B-DT, PPP1R14A, PPP1R14B, PPP1R15A, PPP1R15B, PPP1R16A, PPP1R16B, PPP1R18, PPP1R2, PPP1R21, PPP1R26, PPP1R37, PPP1R3B, PPP1R3C, PPP1R3D, PPP1R3E, PPP1R7, PPP1R8,
PPP1R9B, PPP2CA, PPP2CB, PPP2R2A, PPP2R2D, PPP2R3B, PPP2R5A, PPP2R5B, PPP2R5C, PPP2R5D, PPP3CA, PPP3CA-DT, PPP3CC, PPP3R1, PPP4C, PPP4R1, PPP4R2, PPP4R3A, PPP4R4, PPP5C, PPP5D1P, PPP6C, PPP6R1, PPP6R2, PPP6R3,
PPRC1, PPT1, PRADC1, PRAG1, PRAME, PRAME-AS, PRC1, PRDM10, PRDM10-DT, PRDM11, PRDM12, PRDM2, PRDM4, PRDX1, PRDX2, PRDX4, PRDX5, PREB, PRELID1, PRELID2, PRELID3A, PREP, PREPL, PREX1, PRICKLE1,
PRICKLE3, PRIM1, PRIMA1, PRIMPOL, PRKAA1, PRKAA2, PRKAB2, PRKACA, PRKAG1, PRKAG2, PRKAR1A, PRKAR1B, PRKAR1B-AS1, PRKAR2A, PRKAR2A-AS1, PRKAR2B, PRKCB, PRKCD, PRKCG, PRKCH, PRKCQ, PRKCQ-AS1, PRKCSH, PRKCZ, PRKCZ-DT,
PRKD1, PRKD2, PRKD3, PRKD3-DT, PRKDC, PRKN, PRKRA, PRKRIP1, PRKY, PRMT1, PRMT2, PRMT2IP, PRMT3, PRMT6, PRMT7, PRMT9, PROCA1, PRODHLP, PROKR1, PRORSD1P, PROS1, PROSER1, PROX1, PRPF19, PRPF3,
PRPF39, PRPF39-DT, PRPF40A, PRPF40B, PRPF6, PRPF8, PRPH, PRPS2, PRPSAP1, PRR14L, PRR18, PRR3, PRR36, PRR5, PRR5-ARHGAP8, PRR7, PRRC1, PRRC2A, PRRC2B, PRRG4, PRRT1B, PRRT2, PRRT3-AS1, PRRT4, PRSS12,
PRSS27, PRSS36, PRSS56, PRTFDC1, PRTG, PRUNE1, PRXL2A, PRXL2B, PRXL2C, PSAT1, PSCA, PSD, PSD2-AS1, PSD3, PSEN1, PSEN2, PSIP1, PSMA1, PSMA4, PSMA7, PSMB5, PSMB9, PSMC3IP, PSMD1, PSMD11,
PSMD12, PSMD13, PSMD2, PSMD3, PSMD5, PSMD6, PSMD7, PSMD7-DT, PSMD8, PSMD9, PSME1, PSME2, PSME3, PSME3IP1, PSME4, PSMF1, PSMG1, PSMG2, PSMG3, PSMG3-AS1, PSMG4, PSPH, PSTK, PTAR1, PTBP1,
PTBP2, PTBP3, PTCD1, PTCH1, PTCH2, PTDSS1, PTDSS2, PTEN, PTENP1, PTENP1-AS, PTGDS, PTGER3, PTGES2, PTGES2-DT, PTGES3, PTGES3L, PTGES3L-AARSD1, PTGFRN, PTGR2, PTGR3, PTK2B, PTK6, PTK7, PTMA, PTMS,
PTOV1, PTOV1-AS1, PTP4A1, PTP4A2, PTPA, PTPDC1, PTPMT1, PTPN11, PTPN12, PTPN18, PTPN21, PTPN23, PTPN23-DT, PTPN4, PTPN9, PTPRA, PTPRD, PTPRD-DT, PTPRF, PTPRG, PTPRK, PTPRM, PTPRS, PTPRU, PTRH1,
PTS, PUF60, PUM1, PUM2, PURA, PURB, PUS1, PUS10, PUSL1, PVR, PWWP2A, PWWP3A, PXDC1, PXK, PXMP2, PXN, PXN-AS1, PXT1, PXYLP1, PYCR1, PYCR2, PYCR3, PYGB, PYGL, PYGO2,
PYM1, PYROXD1, PYY, QDPR, QKI, QPCT, QPCTL, QPRT, QRICH1, QRICH2, QSER1, QSOX1, QSOX2, QTGAL, QTRT1, R3HCC1, R3HCC1L, R3HDM2, R3HDM2-DT, R3HDM4, RAB10, RAB11A, RAB11B, RAB11B-AS1, RAB11FIP2,
RAB11FIP3, RAB11FIP4, RAB11FIP5, RAB12, RAB14, RAB15, RAB18, RAB1B, RAB22A, RAB23, RAB24, RAB26, RAB27A, RAB28, RAB2A, RAB2B, RAB31, RAB32, RAB35, RAB36, RAB37, RAB3D, RAB3IL1, RAB3IP, RAB3IP-DT,
RAB40B, RAB40C, RAB43, RAB4A, RAB4A-AS1, RAB4B, RAB5A, RAB5IF, RAB6A, RAB7A, RAB8A, RABEP1, RABEP2, RABEPK, RABGAP1L, RABGAP1L-DT, RABGEF1, RABGGTA, RABL2A, RABL2B, RABL6, RAC1, RAC3, RAD1, RAD17,
RAD21L1, RAD23A, RAD50, RAD51, RAD51-AS1, RAD51D, RAD52, RAD9A, RAD9B, RADIL, RAE1, RAET1K, RAG1, RAI1, RAI14, RALA, RALB, RALBP1, RALGAPA1, RALGAPA1P1, RALGAPA2, RALGAPB, RALGDS, RALGPS1, RALGPS2,
RALY, RALYL, RAMP2, RAMP2-AS1, RAN, RANBP1, RANBP10, RANBP2, RANBP3, RANBP3-DT, RANBP9, RAP1A, RAP1B, RAP1GAP, RAP2B, RAP2C-AS1, RAPGEF1, RAPGEF3, RAPGEF4, RAPGEF5, RAPGEFL1, RAPH1, RARA, RARG, RASA1,
RASA2, RASAL2, RASAL2-AS1, RASD1, RASGEF1B, RASGRP1, RASGRP2, RASIP1, RASL10B, RASL11A, RASL11B, RASSF1, RASSF1-AS1, RASSF4, RASSF5, RASSF7, RAVER1, RAVER2, RB1, RB1-DT, RB1CC1, RBAK, RBBP4, RBBP6, RBBP8,
RBCK1, RBFA, RBKS, RBL1, RBL2, RBM12, RBM14, RBM15, RBM15B, RBM17, RBM18, RBM23, RBM25, RBM33, RBM33-DT, RBM34, RBM38, RBM39, RBM45, RBM48, RBM4B, RBM6, RBMS1, RBP4, RBPJ,
RBPJL, RBPMS, RBPMS-AS1, RBSN, RBX1, RC3H1, RC3H1-DT, RC3H2, RCAN1, RCAN3, RCBTB1, RCBTB2, RCC1, RCC2, RCCD1, RCE1, RCHY1, RCL1, RCN1, RCN2, RCN3, RCOR1, RCOR3, RDH10, RDH13,
RDX, RECK, RECQL4, REEP2, REEP4, REEP5, REEP6, REL, REL-DT, RELA, RELL1, RELL2, RELN, RELT, REN, REPS1, RER1, RERE, RERG, RESF1, REST, RETREG2, RETREG3, REV1, REV3L
